Set: TG(15:0/20:4(8Z,11Z,14Z,17Z)/22:6(4Z,7Z,10Z,13Z,16Z,19Z))
Species: Homo sapiens
Database: Harmonizome dataset HMDB Metabolites of Enzymes
Link: http://www.hmdb.ca/metabolites/HMDB43712
Set type: metabolite
Association: protein-metabolite associations by manual literature curation
Measurement: association by literature curation

Genes (34):
- APOA1 (apolipoprotein A1)
- APOA4 (apolipoprotein A4)
- APOA5 (apolipoprotein A5)
- APOB (apolipoprotein B)
- APOC3 (apolipoprotein C3)
- APOE (apolipoprotein E)
- CD36 (CD36 molecule (CD36 blood group))
- CEL (carboxyl ester lipase)
- CES1 (carboxylesterase 1)
- CETP (cholesteryl ester transfer protein)
- CPT1A (carnitine palmitoyltransferase 1A)
- CPT1B (carnitine palmitoyltransferase 1B)
- CPT2 (carnitine palmitoyltransferase 2)
- DGAT1 (diacylglycerol O-acyltransferase 1)
- DGAT2 (diacylglycerol O-acyltransferase 2)
- LIPA (lipase A, lysosomal acid type)
- LIPC (lipase C, hepatic type)
- LIPE (lipase E, hormone sensitive type)
- LIPF (lipase F, gastric type)
- LIPG (lipase G, endothelial type)
- LPL (lipoprotein lipase)
- MGLL (monoglyceride lipase)
- MOGAT1 (monoacylglycerol O-acyltransferase 1)
- MOGAT2 (monoacylglycerol O-acyltransferase 2)
- MOGAT3 (monoacylglycerol O-acyltransferase 3)
- MTTP (microsomal triglyceride transfer protein)
- P4HB (prolyl 4-hydroxylase subunit beta)
- PLB1 (phospholipase B1)
- PNLIP (pancreatic lipase)
- PNLIPRP1 (pancreatic lipase related protein 1)
- PNLIPRP2 (pancreatic lipase related protein 2 (gene/pseudogene))
- PNPLA3 (patatin like domain 3, 1-acylglycerol-3-phosphate O-acyltransferase)
- PNPLA4 (patatin like domain 4, phospholipase and triacylglycerol lipase)
- SLC27A1 (solute carrier family 27 member 1)
